Organism: Homo sapiens
Source: Harmonizome dataset COSMIC Cell Line Gene CNV Profiles
Set type: cell line
Association: gene-cell line associations by copy number variation of gene across cell lines
Measurement: copy number variation by microarray

Low copy number (32):
- BTLA (B and T lymphocyte associated)
- CD200 (CD200 molecule)
- VPREB1 (V-set pre-B cell surrogate light chain 1)
- KANK1 (KN motif and ankyrin repeat domains 1)
- LINC00226 (long independently transcribed non-coding RNA 226)
- PRSS1 (serine protease 1)
- TRDC (T cell receptor delta constant)
- MIR491 (microRNA 491)
- ADAM6 (ADAM metallopeptidase domain 6 (pseudogene))
- SNORA30 (small nucleolar RNA, H/ACA box 30)
- TARP (TCR gamma alternate reading frame protein)
- FOCAD (focadhesin)
- HACD4 (3-hydroxyacyl-CoA dehydratase 4)
- IFNB1 (interferon beta 1)
- IFNW1 (interferon omega 1)
- IFNA21 (interferon alpha 21)
- IFNA4 (interferon alpha 4)
- IFNA16 (interferon alpha 16)
- IFNA17 (interferon alpha 17)
- IFNA14 (interferon alpha 14)
- IFNA10 (interferon alpha 10)
- IFNA7 (interferon alpha 7)
- IFNA22P (interferon alpha 22, pseudogene)
- IFNA5 (interferon alpha 5)
- KLHL9 (kelch like family member 9)
- IFNA6 (interferon alpha 6)
- IFNA13 (interferon alpha 13)
- IFNA2 (interferon alpha 2)
- IFNA8 (interferon alpha 8)
- IFNA1 (interferon alpha 1)
- BTNL3 (butyrophilin like 3)
- IFNE (interferon epsilon)

Gene set: REH
Human B cell precursor leukemia established from the peripheral blood of a 15-year-old North African girl with acute lymphoblastic leukaemia, ALL at first relapse, in 1973. (BRENDA Tissue and Enzyme Source Ontology, BTO_0001163)
